Organism: Homo sapiens
Source: Enrichr library Rummagene transcription factors
Set type: gene sets mined from supplementary tables of open-access papers
Resource: https://rummagene.com/

Genes (51):
- ADK (adenosine kinase)
- AFF4 (ALF transcription elongation factor 4)
- ASS1 (argininosuccinate synthase 1)
- BRCC3 (BRCA1/BRCA2-containing complex subunit 3)
- CABYR (calcium binding tyrosine phosphorylation regulated)
- CFAP36 (cilia and flagella associated protein 36)
- CHCHD4 (coiled-coil-helix-coiled-coil-helix domain containing 4)
- CLDN16 (claudin 16)
- CNGA4 (cyclic nucleotide gated channel subunit alpha 4)
- CNR2 (cannabinoid receptor 2)
- CTSW (cathepsin W)
- DENND6A (DENN domain containing 6A)
- EIF3I (eukaryotic translation initiation factor 3 subunit I)
- EIF5B (eukaryotic translation initiation factor 5B)
- FASTKD2 (FASTK mitochondrial RNA regulator 2)
- GPAM (glycerol-3-phosphate acyltransferase, mitochondrial)
- HSP90AB1 (heat shock protein 90 alpha family class B member 1)
- HSP90AB3P (heat shock protein 90 alpha family class B member 3, pseudogene)
- INSR (insulin receptor)
- KIF7 (kinesin family member 7)
- KIZ (kizuna centrosomal protein)
- LSM6 (LSM6 homolog, U6 small nuclear RNA and mRNA degradation associated)
- LYPLA1 (lysophospholipase 1)
- MGST1 (microsomal glutathione S-transferase 1)
- MSH3 (mutS homolog 3)
- MVB12B (multivesicular body subunit 12B)
- NDUFAF2 (NADH:ubiquinone oxidoreductase complex assembly factor 2)
- NEGR1 (neuronal growth regulator 1)
- NPPA (natriuretic peptide A)
- OR5AK2 (olfactory receptor family 5 subfamily AK member 2)
- OR5AK3P (olfactory receptor family 5 subfamily AK member 3 pseudogene)
- PATZ1 (POZ/BTB and AT hook containing zinc finger 1)
- PILRB (paired immunoglobin like type 2 receptor beta)
- PKD1L1 (polycystin 1 like 1, transient receptor potential channel interacting)
- PRKCD (protein kinase C delta)
- RASGEF1C (RasGEF domain family member 1C)
- REPS1 (RALBP1 associated Eps domain containing 1)
- RGL1 (ral guanine nucleotide dissociation stimulator like 1)
- RSU1 (Ras suppressor protein 1)
- SLC25A24 (solute carrier family 25 member 24)
- SLC35C1 (solute carrier family 35 member C1)
- SMG6 (SMG6 nonsense mediated mRNA decay factor)
- SPAG1 (sperm associated antigen 1)
- SUMF2 (sulfatase modifying factor 2)
- TLR2 (toll like receptor 2)
- TOR2A (torsin family 2 member A)
- WFIKKN2 (WAP, follistatin/kazal, immunoglobulin, kunitz and netrin domain containing 2)
- ZDHHC12 (zDHHC palmitoyltransferase 12)
- ZNF277 (zinc finger protein 277)
- ZNF382 (zinc finger protein 382)
- ZNF865 (zinc finger protein 865)

Set: PMC10245467-mmc3.pdf-266-TBX2 TBX2
Study: PMC10245467
